# multiple synostoses syndrome

Organism: Xenopus tropicalis
Source: Alliance of Genome Resources disease annotations
Evidence codes: IEA electronic annotation

A dysostosis that is characterized by characterized by multiple joint fusions, usually commencing in the hands, conductive deafness, and characteristic facial features, including a broad, tubular-shaped nose and a thin upper vermilion.

Associated genes (2):
- gdf5 (growth differentiation factor 5): implicated via orthology, IEA based on Gdf5 (Mmu)
- fgf9 (fibroblast growth factor 9): implicated via orthology, IEA based on Fgf9 (Mmu)

Further genes annotated to more specific terms (2):
nog gdf6

Identifier: DOID:0050794
Parent terms: is a autosomal dominant disease; is a synostosis; is a syndrome
Child terms with annotated genes: multiple synostoses syndrome 1 (2); multiple synostoses syndrome 2 (1); multiple synostoses syndrome 3 (1); multiple synostoses syndrome 4 (1)
